SP6 (Sp6 transcription factor)
Homo sapiens, ChEA3 tissue library, endocrine glands

Content: genes co-expressed with the factor in samples of this tissue

Co-expressed genes (300):
DKKL1, GAST, AC006538.4, MPRIPP1, RP1-66C13.4, C8orf89, SNRPCP9, RP4-730K3.3, OR4C4P, RP11-760D2.10, DYNLL1P1, FAM133CP, GOLGA8H, TRIM60P14, REG4, TRIM15, NUS1P1, RCC2P8, SNRPCP10, DASS-312M4.10, RS1, CTC-518B2.8, AL049758.2, OR7E24, NDUFS5P5,
GAPDHP45, RP4-675G8.3, RP1-39G22.4, UFSP1, MTCO1P19, RP1-232L24.2, TAC3, TMEM81, OR52P1, LA16C-60G3.6, RPSAP40, CGB2, GPR37, RP4-604A21.1, MTND5P29, MYO1A, MORF4L2P1, OR7D1P, AC018696.1, RP11-807H22.5, CH17-262O2.1, BLOC1S2P1, RP11-757G14.3, OR7C1, KHDC1P1,
OR7E128P, AE000660.4, RP11-718L23.1, RPL19P11, CYMP, KNOP1P5, COX5BP6, ZNF491, AC243734.1, RP11-325E14.2, RP11-1042B17.1, RP11-1082L8.1, TMEM31, HSPD1P16, MTND2P24, MTND5P8, YPEL5, HS6ST1P1, GNRH2, NOP56P1, KCTD9P4, SPINT4, RP11-169K19.1, RPL12P17, RP11-309P22.1,
CFAP65, RP11-211A18.1, SHISA3, AC114812.5, RP11-147K6.2, DBIL5P, RPL12P35, RP11-546B8.3, HNRNPCP9, MTND4P10, SPRR2B, RP11-230C9.1, CDK2AP2P1, KATNBL1P6, SLC25A6P2, EIF2S3B, RP11-366M4.11, YY2, SMYD5, SRSF12, MRPL30P1, RP11-1267H10.2, MSX2, SESN1, MPPED1,
HMGB1P31, SATL1, ZNF354A, ZNF230, ATP5MC2P3, RAB39B, RP11-586K12.13, ZC2HC1A, AC159540.14, AGTR2, SLC25A5P2, HBZP1, H2BP6, ABLIM3, RP11-763B22.7, HMGN1P18, NTS, RP11-1084A12.1, MAGEC1, CCDC184, RP11-574M7.1, TSHZ1, ZNF34, MTND2P38, HAUS6P1,
SIGMAR1, RPL12P21, DAXX, THAP12P9, PARS2, CLYBL, MT-ATP8, MRPL53P1, MOCS1, AKR1B10P2, ZNF565, RHOV, AHRR, ALPG, DUSP8P5, RP1-182O16.2, RPS2P2, BCL6B, RP4-614C10.3, RPL7L1P10, MPND, TPMTP1, ESPN, RIMS3, STK24P1,
FAR2P4, NCCRP1, RP11-466F5.4, CTD-2501B8.1, JRKL, ZNF763, MCAT, PLP1, SLC39A2, MAGEB3, GPR162, AC092580.1, RP11-454P7.3, MEIS3P2, KRT8P20, EIF4BP3, FBXL9P, NOTUM, PSG4, SRP72P1, CLEC4D, NEXMIF, FAM171A1, FABP1, AC004381.6,
KCND2, C10orf71, ZNF25, DHDH, ITLN1, EPOP, AC005262.4, FAM86HP, SLC9A2, GGACT, BTD, KLK9, AIFM2, RP11-574F21.3, CEMP1, AWAT2, PLEKHB2, SLC25A5P8, RIPK2, RP11-452G18.1, MSTO2P, FOXJ2, NUTF2P6, ZSCAN12P1, LIMA1,
DARS2, AP000357.4, FBXO17, RAB9B, PLAT, GZMM, TNFRSF21, GDI2P1, TNPO1P3, RP3-375P9.2, PIK3C2G, PDPN, ASIC1, EZR, PGCKA1, RASGEF1A, FKBP6, FKBP9P1, PSORS1C2, SLAIN2, FGF19, STBD1, SGK1, FAM107B, CNN2P6,
EMX1, CH17-264B6.4, HROB, MCIDAS, PRSS55, OSGIN2, CHCHD4, TPSP2, DUXA, EPGN, GATA3, GIGYF2, PLPP6, PARVA, KCNH2, OTUD1, TCF12, EPHA7, OR7E117P, AKR1C3, RP11-475I24.1, HCG4P3, BTF3P12, TPRA1, HCAR1,
EFNB3, KL, DSC1, RAB11FIP5, DCAF12L2, CASR, FILIP1L, FAM90A1, CISD1, ADAM1B, RNF113A, MTND2P8, TTR, HMGXB3, ZDHHC9, TINF2, ANP32CP, CD109, LEFTY2, TMEM127, MELTF, KIAA0753, SCRN1, PAX1, DSC2,
KLHL23, PPY, PCDH19, BHLHE22, MPP2, KIAA1586, RIC8A, EML1, RTKN, ZFP41, CRACD, PVALB, RP11-40A7.2, SELL, CCDC152, CEACAM3, SPAG6, KRT80, NDRG1, SLC17A5, TMEM86A, B4GALNT4, MTND5P6, TOP3BP1, BSPRY
